Disease: neurodevelopmental disorder with microcephaly and speech delay, with or without brain abnormalities
Species: Homo sapiens
Database: Rat Genome Database disease ontology annotations
Description: This disease is an autosomal recessive disorder characterized by global developmental delay, hypotonia, delayed or absent walking, impaired intellectual development, and poor or absent speech, apparent from early infancy. Patients have postnatal progressive microcephaly.
Identifier: DOID:9003923
Synonyms: NEDMSBA
Parent terms: is a microcephaly; is a Neurodevelopmental Disorders; is a speech disorder
Evidence codes: IAGP association of genotype and phenotype

Genes annotated directly (1):
- WARS1 (tryptophanyl-tRNA synthetase 1): IAGP from ClinVar; IAGP from OMIM; IAGP from ClinVar PMID:25741868; 1 more
